Organism: Homo sapiens
Source: miEAA, miRTarBase mature

microRNAs (22):
- hsa-miR-7156-5p
- hsa-miR-5193
- hsa-miR-1272
- hsa-miR-2052
- hsa-miR-6749-3p
- hsa-miR-4652-3p
- hsa-miR-4677-5p
- hsa-miR-5685
- hsa-miR-375-3p
- hsa-miR-580-5p
- hsa-miR-3943
- hsa-miR-19a-5p
- hsa-miR-19b-1-5p
- hsa-miR-6739-3p
- hsa-miR-3682-3p
- hsa-miR-4469
- hsa-miR-4690-3p
- hsa-miR-19b-2-5p
- hsa-miR-4273
- hsa-miR-218-5p
- hsa-miR-16-5p
- hsa-miR-1322

microRNA set: BCAS2
